GO term: CCR1 chemokine receptor binding
Species: Homo sapiens
Database: Gene Ontology annotations
Description: Binding to a CCR1 chemokine receptor.
Identifier: GO:0031726
Synonyms: macrophage inflammatory protein-1 alpha receptor binding
Parent terms: is a CCR chemokine receptor binding
Aspect: molecular function
Evidence codes: IDA direct assay; IEA electronic annotation; IPI physical interaction; TAS traceable author statement

Genes annotated directly (6):
- CCL7 (C-C motif chemokine ligand 7): enables, IPI with CCR1 (occurs in monocyte) PMID:10660125; IPI with CCR1 PMID:7545673
- CCL4 (C-C motif chemokine ligand 4): enables, IPI with CCR1 PMID:7545673
- CCL23 (C-C motif chemokine ligand 23): enables, IPI with CCR1 (occurs in monocyte) PMID:10660125
- CCL3 (C-C motif chemokine ligand 3): enables, IPI with CCR1 (occurs in monocyte) PMID:10660125; IPI with CCR1 PMID:15764707; IPI with CCR1 PMID:7545673; IPI with CCR1 PMID:8699119
- CREB3 (cAMP responsive element binding protein 3): enables, IDA PMID:15001559
- CCL5 (C-C motif chemokine ligand 5): enables, IPI with CCR1 (occurs in monocyte) PMID:10660125; IPI with CCR1 PMID:10734056; IDA PMID:10910894; IPI with CCR1 PMID:7545673; 3 more
